# Methionine de novo and salvage pathway

Organism: Homo sapiens
Source: Harmonizome dataset WikiPathways Pathways 2024
Set type: pathway
Association: protein-pathway associations from curated pathways
Measurement: association by literature curation

Genes (22):
- MAT1A (methionine adenosyltransferase 1A)
- TXN (thioredoxin)
- SMS (spermine synthase)
- MSRA (methionine sulfoxide reductase A)
- MAT2A (methionine adenosyltransferase 2A)
- MSRB2 (methionine sulfoxide reductase B2)
- MRI1 (methylthioribose-1-phosphate isomerase 1)
- AMD1 (adenosylmethionine decarboxylase 1)
- MSRB3 (methionine sulfoxide reductase B3)
- MTAP (methylthioadenosine phosphorylase)
- AHCY (adenosylhomocysteinase)
- BHMT (betaine--homocysteine S-methyltransferase)
- ODC1 (ornithine decarboxylase 1)
- MAT2B (methionine adenosyltransferase 2 non-catalytic beta subunit)
- TAT (tyrosine aminotransferase)
- APIP (APAF1 interacting protein)
- CHDH (choline dehydrogenase)
- MTR (5-methyltetrahydrofolate-homocysteine methyltransferase)
- SRM (spermidine synthase)
- ENOPH1 (enolase-phosphatase 1)
- IL4I1 (interleukin 4 induced 1)
- ADI1 (acireductone dioxygenase 1)

Link: https://www.wikipathways.org/pathways/WP3580.html
